Organism: Homo sapiens
Source: Enrichr library Enrichr Users Contributed Lists 2020
Set type: gene lists contributed by users
Resource: https://maayanlab.cloud/Enrichr

Genes (53):
- EEPD1 (endonuclease/exonuclease/phosphatase family domain containing 1)
- RPS18 (ribosomal protein S18)
- WNK1 (WNK lysine deficient protein kinase 1)
- NES (nestin)
- SLC15A4 (solute carrier family 15 member 4)
- PNISR (PNN interacting serine and arginine rich protein)
- RAB8B (RAB8B, member RAS oncogene family)
- SAFB (scaffold attachment factor B)
- SPG21 (SPG21 abhydrolase domain containing, maspardin)
- WNK2 (WNK lysine deficient protein kinase 2)
- GPALPP1 (GPALPP motifs containing 1)
- U2AF2 (U2 small nuclear RNA auxiliary factor 2)
- PSME2 (proteasome activator subunit 2)
- CIC (capicua transcriptional repressor)
- PPP6R3 (protein phosphatase 6 regulatory subunit 3)
- RCC1 (regulator of chromosome condensation 1)
- DDX55 (DEAD-box helicase 55)
- NFATC2 (nuclear factor of activated T cells 2)
- SRRM2 (serine/arginine repetitive matrix 2)
- RNF169 (ring finger protein 169)
- IFIH1 (interferon induced with helicase C domain 1)
- ARHGAP27 (Rho GTPase activating protein 27)
- SLC9A1 (solute carrier family 9 member A1)
- GAB2 (GRB2 associated binding protein 2)
- SIK3 (SIK family kinase 3)
- DENND1A (DENN domain containing 1A)
- BAD (BCL2 associated agonist of cell death)
- IRF2BPL (interferon regulatory factor 2 binding protein like)
- WDR77 (WD repeat domain 77)
- IL16 (interleukin 16)
- MIB2 (MIB E3 ubiquitin protein ligase 2)
- ADAM17 (ADAM metallopeptidase domain 17)
- PTK2B (protein tyrosine kinase 2 beta)
- DOCK10 (dedicator of cytokinesis 10)
- GP1BB (glycoprotein Ib platelet subunit beta)
- STIM1 (stromal interaction molecule 1)
- RRAD (RRAD, Ras related glycolysis inhibitor and calcium channel regulator)
- HNRNPU (heterogeneous nuclear ribonucleoprotein U)
- SASH1 (SAM and SH3 domain containing 1)
- SYNPO (synaptopodin)
- BLVRA (biliverdin reductase A)
- GAB4 (GRB2 associated binding protein family member 4)
- RPL28 (ribosomal protein L28)
- APRT (adenine phosphoribosyltransferase)
- NSFL1C (NSFL1 cofactor)
- TMCC3 (transmembrane and coiled-coil domain family 3)
- CDYL (chromodomain Y like)
- TMCC2 (transmembrane and coiled-coil domain family 2)
- FGD6 (FYVE, RhoGEF and PH domain containing 6)
- WNK4 (WNK lysine deficient protein kinase 4)
- MARCKSL1 (MARCKS like 1)
- TOR1AIP1 (torsin 1A interacting protein 1)
- MADD (MAP kinase activating death domain)

Set: Phosphopeptides
